Organism: Caenorhabditis elegans
Source: WormEnrichr library Coexpression Predicted GO Biological Process 2018
Set type: genes predicted for the term from their co-expression with genes already linked to it

Genes (200):
dlg-1, apa-2, egl-30, R09E10.5, pha-4, nid-1, unc-129, spc-1, ptrn-1, toca-1, snrp-200, apb-1, csk-1, dpy-14, lrch-1, cbp-1, aqp-2, dep-1, cnt-2, plx-2, sax-7, vab-3, zag-1, jac-1, trr-1,
hmg-1.1, dsh-1, vab-23, unc-112, hsp-3, sec-16A.2, lrk-1, pptr-1, dgn-1, klp-20, ain-1, col-76, unc-73, rgl-1, etr-1, gex-2, dpy-22, unc-83, efn-4, tol-1, syd-2, sym-2, vab-10, ver-3, rho-1,
kal-1, exc-4, lam-1, atgp-1, afd-1, C17H11.6, jmjd-3.1, bicd-1, lrp-2, egl-44, coh-1, magi-1, tln-1, sup-37, mig-10, shn-1, fmi-1, F43B10.1, sax-3, eya-1, frm-2, let-60, bet-1, col-121, unc-70,
hst-3.2, rab-11.1, F14B4.1, egl-27, mig-13, sam-10, sec-15, ssl-1, R03E9.2, atf-2, cam-1, tag-196, lin-17, crb-1, phkb-1, vab-1, wnk-1, rin-1, lgl-1, pdi-2, smp-1, asd-2, dpy-17, nsy-1, rbc-1,
syg-2, cwn-2, casc-3, klc-2, T04B8.5, unc-44, scc-3, chd-3, sma-9, pros-1, myrf-2, sor-1, F47G4.4, tsp-14, peb-1, ttx-1, apl-1, ina-1, pop-1, gck-4, ham-2, nsy-4, klp-11, ergi-1, ebax-1,
let-418, ten-1, let-711, rhgf-2, pqn-80, pmk-3, madd-2, nhr-49, cdh-3, sek-1, pkn-1, daf-19, copb-2, rpm-1, vav-1, hbl-1, cst-1, grdn-1, unc-6, mel-11, mab-20, unc-130, mig-15, unc-115, let-526,
lam-2, dpy-27, mrck-1, unc-33, copa-1, pac-1, ddr-1, ldb-1, gei-4, hlb-1, epi-1, snf-1, ptp-3, ajm-1, nab-1, let-268, src-1, egl-46, blmp-1, B0198.3, dpy-10, efn-2, sup-12, ced-11, ain-2,
plx-1, hmr-1, ceh-20, unc-84, clec-78, sdpn-1, nhr-25, cki-1, sdn-1, lin-59, lat-1, mig-6, ceh-48, hmp-1, set-16, zfp-1, syg-1, cdh-4, dys-1, unc-5, gid-2, sma-1, alg-1, hecd-1, zoo-1

Gene set: apical protein localization (GO:0045176)
